Organism: Homo sapiens
Source: Harmonizome dataset TargetScan Predicted Nonconserved microRNA Targets
Set type: microRNA
Association: target gene-microRNA associations predicted using nonconserved miRNA seed sequences
Measurement: association by computational motif search

Genes (163):
RNF39, TGFB1I1, GLI3, PADI2, COG2, TADA3, SPACA7, KIDINS220, ATOSB, NKAIN2, SPMIP5, FCRL6, TMEM229A, HES3, CAMLG, MILR1, PDCD11, ZNF740, ZNF587, COX6B2, NOCT, INMT, EFR3B, DUS1L, ZNF554,
CPSF2, PYY, GATA4, ITGAM, HOGA1, C1orf210, LTO1, GPANK1, SLC15A1, LLGL1, CHMP6, CSMD3, APOL6, LGI3, PCARE, CPT1B, LURAP1L, ZNF784, GFRAL, DNAL4, SLC12A9, PPID, ZNF493, SMARCC1, ZNF621,
CCDC125, SNX15, UNC5A, APOBEC3D, CCNF, ZNF431, B4GALNT3, EEPD1, ZBTB3, UFM1, CLSTN1, SCGB1A1, PTPRN, TMCO4, FBXO46, TERF1, DBH, FOXD4L1, MGRN1, HPSE, MS4A10, TMEM209, CACNG3, ADAMTS4, FOXD4L5,
FOXD4L4, RPUSD1, FOXD4L3, TAF8, TVP23C, FOXD4L6, PDE6B, TIMM10B, KXD1, TSPAN15, ARHGAP11A, SLC5A5, SIGLEC8, MPIG6B, AUNIP, FAM234A, TDRD1, SCML2, MOAP1, GDF10, ADAMTS17, SLC36A2, GGA2, ADPGK, EOGT,
P2RY11, PPAN-P2RY11, TBX5, MROH6, C20orf203, SACK1H, BNIPL, SNX6, MRPL4, PTGIS, DNAJC5, IQCJ, WHAMM, INPP5B, PSD4, FTO, ZNF765, TPMT, SERF1A, ZNF785, SERF1B, MYLK3, LRTOMT, EHD2, TRIM13,
TLE5, FAM43B, LZTS1, C16orf54, CFAP418, RASGRP4, EFNB1, GPR132, ZNF319, ANKRD13B, BMP8A, SLX4, GPR37L1, ERCC1, IP6K1, IGFBP3, SLC30A6, MSMO1, PAPLN, HELZ2, RCC1, ZHX3, SKA1, ZNF345, CHSY1,
ADGRA1, DRC8, MDM2, KCNE4, DENR, HRAS, FUT2, SLC6A8, CACNG8, RFLNB, FAM114A1, RABL2A, NOS1

Set: hsa-miR-1268b
Link: http://www.targetscan.org/cgi-bin/targetscan/vert_70/targetscan.cgi?mirg=hsa-miR-1268b
